MP_RETINA_HYPERPLASIA
Mus musculus, MSigDB 2026.2.Mm, Mammalian Phenotype Ontology

increase in the number of normal cells in normal arrangement in the retina, typically resulting in increased size

Exact source: MP:0001329

Members (7):
Sox2, Rybp, Tgfb2, Sav1, Apaf1, Dscam, Otx1
